neurotransmitter secretion
Canis lupus familiaris, Gene Ontology annotations

The regulated release of neurotransmitter from the presynapse into the synaptic cleft via calcium-regulated exocytosis during synaptic transmission.

Identifier: GO:0007269
Synonyms: neurotransmitter release; neurotransmitter secretory pathway
Parent terms: is a neurotransmitter transport; is a establishment of localization in cell; is a signal release from synapse; part of chemical synaptic transmission
Child terms with annotated genes: synaptic vesicle exocytosis (43); spontaneous neurotransmitter secretion (6); evoked neurotransmitter secretion (1)
Aspect: biological process
Evidence codes: IBA biological aspect of ancestor; IEA electronic annotation

Genes annotated directly (6):
- LIN7A (lin-7 homolog A, crumbs cell polarity complex component): involved in, IBA; IEA
- LIN7B (lin-7 homolog B, crumbs cell polarity complex component): involved in, IBA
- LIN7C (lin-7 homolog C, crumbs cell polarity complex component): involved in, IBA; IEA
- SYN1 (synapsin I): involved in, IEA
- SYN2 (synapsin II): involved in, IEA
- SYN3 (synapsin III): involved in, IEA

Further genes annotated to more specific terms (45):
A0A8I3NAH0 A0A8I3RTL1 CADPS CADPS2 CPLX1 CPLX2 CPLX3 CPLX4 DOC2A DOC2B NAPA OTOF PPFIA3 RAB3A RIMS1 RIMS2 RIMS3 RIMS4 RPH3A RPH3AL SNAP23 SNAP25 SNAP29 SNAP47 SNAPIN
SNCA STX11 STX19 STX1B STX2 STXBP2 STXBP3 SV2A SYT1 SYT11 SYT12 SYT13 SYT2 SYT4 SYT5 SYT7 SYT8 UNC13A UNC13B UNC13C
